Organism: Homo sapiens
Source: ChEA3, GTEx co-expression library
Content: the 300 genes whose expression follows the factor's most closely across GTEx samples

Co-expressed genes (299):
HMX2, LINC01307, LGALS14, IRF4, GLYATL1B, BTLA, CLEC17A, TNFSF11, SLAMF1, LTA, TNFRSF8, PAX5, CD80, TLR7, CD226, XXYLT1-AS2, MIR155HG, FCER2, FAM111B, TNFRSF13B, CCR8, CD70, MCM2, BFSP2, LY75,
POU2AF1, SLAMF7, EBI3, CLECL1, IL21R, LINC00996, MIR3142HG, TNFRSF17, GPR15, CSTF3-DT, LINC01694, TNF, SPN, MCOLN2, LINC00158, LRP8-DT, GSDME, AICDA, TLR10, RAD54B, IL4I1, IKZF3, RUMY4, OAS2, ESCO2,
FCRLA, HMHB1, VASH2, GCSAM, P2RY10, ATAD5, TCL1A, PNOC, LINC01732, HLA-DQA1, TTF2, ZNF878, E2F7, TNFSF9, HLA-DPB2, LINC01258, CD40, SNX25, GPR55, CCL22, ZNF724, PIK3CD-AS2, RUMY2, LINC01056, NEUROG2,
RFC3, PLEKHG7, LINC02539, IKZF2, CD48, MKI67, XRCC2, IL9R, B3GNT2, TMSB4X, TMEM277P, SCARNA9, HMSD, ETV3L, MIR3681HG, CCR7, OFCC1, WDFY4, BCAS4, HELLS, TSPAN33, DEPDC1B, MYBL2, LINC01215, IFIH1,
ANKRD33B, STAT1, MND1, SPIB, IL23R, POLQ, PAICS, EED, RFX3-DT, WDHD1, PIF1, BRCA2, TYMS, OCSTAMP, ORC6, LINC01572, DTL, WNT10A, USP18, BORA, RAD51AP1, TEX9, ZNF318, TRAF1, EGOT,
APELA, PLCG2, EIF2AK2, PPAT, ZNF695, PCNA, IFI44L, LINC01749, CCDC26, CENPM, NCAPD2, MTFR2, LPXN, RUMY1, STAP1, FAM215A, IFNA2, MCM3, NUSAP1, RRM2, AP1S3, MAD2L1, SGO1, FEN1, OGFRP1,
FIRRE, EXO1, CCT8, STIL, SEMA7A, CCNI2, EME1, GINS4, EML2-AS1, IRF5, GINS2, NFKBIE, PRDM13, NEK6, CLNK, OR2T3, GAPDH, BLNK, UBL7-DT, AURKB, BFSP2-AS1, ORC1, AGPAT5, ZCCHC7, PMAIP1,
MIR5195, CENPH, NUP210, OAS3, EAF2, RNU5A-1, FBXO5, TMPO, KCNQ5-IT1, SEPTIN6, ANGPTL6, CLLU1, CLLU1-AS1, LINC01033, DNA2, TLK1, ALG10, ITGA4, PCLAF, PI4K2B, TEC, APOBEC3H, RAN, ZWINT, WDR76,
NCAPG, ENTPD1, TRAF3, CENPK, TNFRSF13C, SCIMP, FAM30A, SMC2, CD79A, LINC03040, BUB1, SLX4IP, UBR5, DLGAP4-AS1, MCM5, VRK1, PGAM1, TOPBP1, ADGRF3, SASS6, TIFA, MX1, TMEM131L, MCM10, HLA-DOA,
ENO1, ZGRF1, FANCB, CPOX, SPC25, OSTN-AS1, AHRR, PARP1, TEDC2, HMMR, RNGTT, EDEM1, TTC41P, KIFC1, OR2G6, RFC5, HLA-DRA, RFX5, CDT1, SKA1, KRT19P2, SLC9A7, SNRPD1, BLM, IRAG2,
HVCN1, ERCC6L, RPA3, BTK, ALG10B, MIXL1, TRIM61, BUB3, KIF14, SUZ12, CDK1, OR6S1, LMNB1, ANAPC1, NCAPH, CHRNA5, CHEK1, LINC00471, HESX1, BUB1B, RFC4, CENPA, PRIM1, CENPI, FFAR1,
C5orf34, NCR2, NUP205, HMGB2, PRR11, SH3KBP1, KIF11, RAB3GAP2, RHEBL1, MASTL, PGBD4, KIF2A, TUBB, POP1, CLEC2D, BRIP1, ASF1B, ERH, FANCI, PGK1, RAD54L, ZC3H12D, MCM4, DSCC1

Transcription factor: HMX3 (H6 family homeobox 3)
